# MAK5

Organism: Saccharomyces cerevisiae
Source: YeastEnrichr library PPI Hubs BioGRID 2018
Set type: interaction partners of the named gene

Genes (81):
- AIM4 (Aim4p)
- BCK1 (mitogen-activated protein kinase kinase kinase BCK1)
- BUL2 (ubiquitin-ubiquitin ligase BUL2)
- CBF5 (pseudouridine synthase CBF5)
- CIC1 (Cic1p)
- CLU1 (translation initiation factor 3 subunit CLU1)
- CRM1 (exportin CRM1)
- CYR1 (adenylate cyclase)
- DBP10 (ATP-dependent RNA helicase DBP10)
- DBP3 (RNA-dependent ATPase DBP3)
- DBP6 (putative ATP-dependent RNA helicase DBP6)
- DBP9 (ATP-dependent DNA/RNA helicase)
- DHH1 (DExD/H-box ATP-dependent RNA helicase DHH1)
- EBP2 (Ebp2p)
- EDC2 (Edc2p)
- ERB1 (ribosome biogenesis protein ERB1)
- FRK1 (protein kinase FRK1)
- GCN1 (Gcn1p)
- HAS1 (ATP-dependent RNA helicase HAS1)
- HHT1 (histone H3)
- HHT2 (histone H3)
- IMD2 (IMP dehydrogenase IMD2)
- INP2 (Inp2p)
- ISW1 (chromatin-remodeling ATPase ISW1)
- KNS1 (serine/threonine protein kinase KNS1)
- LOC1 (Loc1p)
- MAK11 (Mak11p)
- MAK21 (RNA-binding ribosome biosynthesis protein MAK21)
- MET22 (3'(2'),5'-bisphosphate nucleotidase)
- MTR4 (ATP-dependent RNA helicase MTR4)
- NAB2 (mRNA-binding protein NAB2)
- NOC2 (mRNA-binding ribosome synthesis protein NOC2)
- NOC4 (ribosome biosynthesis protein NOC4)
- NOG1 (putative GTPase NOG1)
- NOP12 (rRNA-processing protein NOP12)
- NOP15 (rRNA-binding ribosome biosynthesis protein NOP15)
- NOP2 (rRNA (cytosine-C5-)-methyltransferase NOP2)
- NOP4 (mRNA-binding ribosome biosynthesis protein NOP4)
- NOP7 (mRNA-binding ribosome synthesis protein NOP7)
- NSA1 (ribosome biosynthesis protein NSA1)
- NSA2 (rRNA-processing protein NSA2)
- PKH3 (protein kinase PKH3)
- PKP2 (protein kinase PKP2)
- PUF3 (mRNA-binding protein PUF3)
- PUF6 (Puf6p)
- RLP24 (ATPase-activating ribosome biosynthesis protein)
- RLP7 (Rlp7p)
- RPC82 (DNA-directed RNA polymerase III subunit C82)
- RPF1 (rRNA-binding ribosome biosynthesis protein RPF1)
- RPL1A (60S ribosomal protein uL1 RPL1A)
- RPL20A (60S ribosomal protein eL20 RPL20A)
- RPL23A (60S ribosomal protein uL14 RPL23A)
- RPL25 (60S ribosomal protein uL23 RPL25)
- RPL3 (60S ribosomal protein uL3 RPL3)
- RPL30 (60S ribosomal protein eL30 RPL30)
- RPL36B (60S ribosomal protein eL36 RPL36B)
- RPL4A (60S ribosomal protein uL4 RPL4A)
- RPL5 (60S ribosomal protein uL18 RPL5)
- RPL6A (60S ribosomal protein eL6 RPL6A)
- RPL7A (60S ribosomal protein uL30 RPL7A)
- RPL7B (60S ribosomal protein uL30 RPL7B)
- RPL8B (60S ribosomal protein eL8 RPL8B)
- RPP0 (60S ribosomal protein uL10 RPP0)
- RPS22B (40S ribosomal protein uS8 RPS22B)
- RPS24B (40S ribosomal protein eS24 RPS24B)
- RRP5 (Rrp5p)
- RVB1 (RuvB family ATP-dependent DNA helicase pontin)
- SBP1 (Sbp1p)
- SEC7 (Arf family guanine nucleotide exchange factor SEC7)
- SFA1 (bifunctional alcohol dehydrogenase/S-(hydroxymethyl)glutathione dehydrogenase)
- SKI2 (SKI complex RNA helicase subunit SKI2)
- SPB4 (ATP-dependent RNA helicase SPB4)
- SPT15 (TATA-binding protein)
- SSB2 (Hsp70 family ATPase SSB2)
- SSF1 (rRNA-binding ribosome biosynthesis protein)
- TPK3 (cAMP-dependent protein kinase catalytic subunit TPK3)
- ULP2 (SUMO protease ULP2)
- URB1 (Urb1p)
- URN1 (Urn1p)
- VAM6 (Vam6p)
- YTM1 (Ytm1p)
